# primary ciliary dyskinesia 1

Organism: Mus musculus
Source: Rat Genome Database disease ontology annotations
Evidence codes: IAGP association of genotype and phenotype; ISO sequence orthology

A primary ciliary dyskinesia that is characterized by autosomal recessive inheritance with outer dynein arm defect and in about half of patients situs inversus and has material basis in compound heterozygous mutation in the DNAI1 gene on chromosome 9p13.

Genes annotated directly (2):
- Dnai1 (dynein axonemal intermediate chain 1): IAGP from MouseDO; ISO from OMIM; ISO from ClinVar PMID:11231901; 1 more
- Rsph1 (radial spoke head 1 homolog (Chlamydomonas)): ISO from ClinVar PMID:23993197

Identifier: DOID:0110594
Synonyms: CILD1; primary ciliary dyskinesia 1 with or without situs inversus
Parent terms: is a primary ciliary dyskinesia
